# cerebral cortex radially oriented cell migration

Organism: Sus scrofa
Source: Gene Ontology annotations
Aspect: biological process
Evidence codes: IEA electronic annotation

The migration of cells in the developing cerebral cortex in which cells move from the ventricular and/or subventricular zone toward the surface of the brain.

Genes annotated directly (2):
- CDK5R1 (cyclin dependent kinase 5 regulatory subunit 1): involved in, IEA
- DISC1 (DISC1 scaffold protein): involved in, IEA

Further genes annotated to more specific terms (6):
RTN4, ZMIZ1, SRGAP2, LAMB1, SUN1, DAB2IP

Identifier: GO:0021799
Parent terms: is a cerebral cortex cell migration
Child terms with annotated genes: cerebral cortex radial glia-guided migration (6)
